SB-282975
Homo sapiens, Probes & Drugs

Targets (7):
- CSNK1D (casein kinase 1 delta): inhibitor; biochemical pActivity 7.13
- CSNK1E (casein kinase 1 epsilon): inhibitor; biochemical pActivity 6.3
- MAPK11 (mitogen-activated protein kinase 11): biochemical pActivity 5.89
- MAPK12 (mitogen-activated protein kinase 12): biochemical pActivity 5.89
- MAPK13 (mitogen-activated protein kinase 13): biochemical pActivity 5.89
- MAPK14 (mitogen-activated protein kinase 14): biochemical pActivity 5.89
- MAPKAPK2 (MAPK activated protein kinase 2): inhibitor; biochemical pActivity 5.99
